GO term: cell-cell adhesion mediator activity
Species: Bos taurus
Database: Gene Ontology annotations
Description: The binding by a cell-adhesion protein on the cell surface to an extracellular component of a different cell, to mediate adhesion of the cell to another cell.
Identifier: GO:0098632
Synonyms: cell-cell adhesion molecule; protein binding involved in cell-cell adhesion
Parent terms: is a cell adhesion mediator activity
Child terms with annotated genes: protein binding involved in heterotypic cell-cell adhesion (2); cadherin binding involved in cell-cell adhesion (2)
Aspect: molecular function
Evidence codes: IBA biological aspect of ancestor; IEA electronic annotation; ISS sequence or structural similarity

Genes annotated directly (1):
- CLSTN3 (calsyntenin 3): enables, ISS; IBA

Genes annotated directly: enables, IBA (11):
- CNTN1 (contactin 1)
- PALLD (palladin, cytoskeletal associated protein)
- CNTN4 (contactin 4)
- LRRC4B (leucine rich repeat containing 4B)
- CNTN6 (contactin 6)
- MYOT (myotilin)
- NEXN (nexilin F-actin binding protein)
- NPTN (neuroplastin)
- NCAM1 (neural cell adhesion molecule 1)
- CLDN6 (claudin 6)
- CNTN5 (contactin 5)

Genes annotated directly: enables, IEA (5):
PLXNB3 CD200 NTNG1 CDH5 CD47

Genes annotated directly: enables, IBA; IEA (4):
- IGSF9 (immunoglobulin superfamily member 9)
- CLDN19 (claudin 19)
- LRRC4C (leucine rich repeat containing 4C)
- CLDN3 (claudin 3)

Further genes annotated to more specific terms (4):
- EPCAM (epithelial cell adhesion molecule)
- GLDN (gliomedin)
- IZUMO1 (izumo sperm-oocyte fusion 1)
- PPP1CA (protein phosphatase 1 catalytic subunit alpha)
